Organism: Mus musculus
Source: Alliance of Genome Resources curated wild-type expression
Aspect: anatomical structure

Genes expressed here (6):
- Zfp449 (zinc finger protein 449): (TS28, knock-in reporter) PMID:25546433
- Trps1 (transcriptional repressor GATA binding 1): (TS24, RNA in situ) PMID:14516672
- Boc (BOC cell adhesion associated, oncogene regulated): (TS24, RNA in situ) PMID:11891987
- Sulf2 (sulfatase 2): (TS24, RNA in situ) PMID:18213582; (TS24, RNA in situ) PMID:20503373
- Matn3 (matrilin 3): (TS24, immunohistochemistry) PMID:11102754
- Col6a1 (collagen, type VI, alpha 1): (TS24, immunohistochemistry) PMID:8853993

Structure: elbow joint
Identifier: EMAPA:19102
Parent terms: is a forelimb joint; part of elbow
